Transcription factor: SIRT1 (sirtuin 1) (part 1 of 2)
Species: Homo sapiens
Database: TFLink, small- and large-scale evidence

Targets (6364):
AAAS, AACS, AADAT, AAMP, AARS1, AARSD1, AASDHPPT, AATF, ABAT, ABCA2, ABCA4, ABCA7, ABCB1, ABCB8, ABCB9, ABCC10, ABCC11, ABCC12, ABCC3, ABCC8, ABCD4, ABCF1, ABCF3, ABCG1, ABCG8,
ABHD1, ABHD13, ABHD16A, ABHD17A, ABHD2, ABHD6, ABI3, ABLIM1, ABLIM2, ABR, ABRAXAS2, ABTB1, ABTB3, ACAA1, ACAA2, ACAD9, ACADM, ACAN, ACAP1, ACAP2, ACBD4, ACD, ACE, ACIN1, ACKR1,
ACKR2, ACMSD, ACOT11, ACOX1, ACOX3, ACOXL, ACP1, ACR, ACSBG1, ACSBG2, ACSF2, ACSF3, ACSL6, ACSM1, ACSM4, ACSS1, ACSS2, ACTB, ACTG1, ACTL6A, ACTL6B, ACTL7B, ACTMAP, ACTN1, ACTN2,
ACTN3, ACTN4, ACTR1A, ACTR1B, ACTR3C, ACTR6, ACVR1, ACVR2B, ACVRL1, ACY1, ADA2, ADAD2, ADAM15, ADAM23, ADAMTS10, ADAMTS16, ADAMTS19, ADAMTS2, ADAMTS4, ADAMTS5, ADAMTS7, ADAMTS9, ADAMTSL2, ADAMTSL5, ADAP1,
ADCK1, ADCK2, ADCY2, ADCY3, ADCY4, ADCY5, ADCY6, ADCY7, ADCYAP1, ADCYAP1R1, ADD1, ADD3, ADGRB1, ADGRB2, ADGRD2, ADGRG1, ADGRL1, ADGRL3, ADIG, ADIRF, ADISSP, ADORA1, ADRA2B, ADRB1, ADSS1,
ADTRP, AEBP1, AEBP2, AFAP1, AFAP1L2, AFF3, AFG3L2, AFMID, AFTPH, AGAP1, AGAP2, AGAP3, AGBL2, AGBL5, AGER, AGGF1, AGK, AGO2, AGPAT1, AGPAT3, AGRN, AGRP, AGTRAP, AGXT, AHCY,
AHCYL1, AHNAK, AHNAK2, AHRR, AHSA2P, AICDA, AIF1, AIFM2, AIFM3, AIM2, AIP, AJAP1, AJUBA, AK1, AK2, AK5, AKAP1, AKAP8, AKAP9, AKNA, AKNAD1, AKR1B1, AKR1C3, AKR1D1, AKR1E2,
AKT1, AKT1S1, AKT2, ALAD, ALDH16A1, ALDH1A2, ALDH1L1, ALDH3A1, ALDH3B1, ALDH4A1, ALDH6A1, ALDOA, ALDOC, ALG10B, ALG12, ALK, ALKBH3, ALKBH5, ALOX15, ALOX5, ALOXE3, ALPG, ALPK2, ALPK3, ALS2CL,
ALX1, AMD1, AMDHD2, AMER3, AMFR, AMH, AMHR2, AMIGO3, AMMECR1L, AMN, AMOT, AMOTL2, AMPD2, AMPD3, AMT, AMZ1, ANAPC16, ANAPC2, ANAPC5, ANGEL2, ANGPTL6, ANGPTL7, ANK2, ANKFN1, ANKFY1,
ANKIB1, ANKK1, ANKMY1, ANKRD10, ANKRD11, ANKRD13A, ANKRD13D, ANKRD17, ANKRD24, ANKRD28, ANKRD33, ANKRD34B, ANKRD35, ANKRD40CL, ANKRD42, ANKRD45, ANKRD46, ANKRD53, ANKRD62, ANKRD7, ANKS1B, ANKS3, ANKZF1, ANO1, ANO2,
ANO5, ANO9, ANPEP, ANTKMT, ANTXR2, ANTXRL, ANXA11, ANXA6, AOAH, AOC1, AOC3, AOX1, AP1G2, AP1M2, AP1S1, AP2A1, AP2A2, AP2B1, AP2M1, AP2S1, AP3B1, AP3B2, AP3M2, AP3S2, AP4B1,
APBA2, APBB1, APBB2, APBB3, APC, APC2, APCDD1, APH1A, APIP, APLP1, APOA1, APOA2, APOBEC3A, APOBEC3D, APOBEC3F, APOBEC3G, APOC1, APOC3, APOC4, APOL1, APOLD1, APP, APRT, AQP1, AQP2,
AQP3, AQP4, AQP5, AQP6, AQP7, ARAP1, ARAP3, AREL1, ARF1, ARF3, ARF4, ARF5, ARFGAP1, ARFGAP2, ARFGEF1, ARFGEF2, ARFRP1, ARHGAP17, ARHGAP22, ARHGAP23, ARHGAP25, ARHGAP26, ARHGAP27, ARHGAP28, ARHGAP29,
ARHGAP33, ARHGAP35, ARHGAP36, ARHGAP4, ARHGAP40, ARHGAP44, ARHGAP45, ARHGAP9, ARHGEF1, ARHGEF10, ARHGEF10L, ARHGEF15, ARHGEF16, ARHGEF17, ARHGEF18, ARHGEF19, ARHGEF2, ARHGEF25, ARHGEF28, ARHGEF3, ARHGEF4, ARHGEF40, ARHGEF5, ARHGEF7, ARHGEF9,
ARID1A, ARID1B, ARID3A, ARID3B, ARID3C, ARID5A, ARL10, ARL2BP, ARL3, ARL6IP6, ARL8A, ARMC3, ARMC5, ARMC6, ARMC9, ARMCX2, ARMH1, ARNT2, ARPC1B, ARPC3, ARPIN, ARPIN-AP3S2, ARPP21, ARRB1, ARRB2,
ARRDC2, ARSA, ARSG, ARTN, ARVCF, ASAP1, ASAP3, ASB10, ASB16, ASB2, ASCC1, ASCC2, ASCL1, ASGR2, ASIC1, ASIC2, ASIC3, ASIC4, ASIP, ASL, ASNS, ASPDH, ASPG, ASPHD2, ASPSCR1,
ASRGL1, ASS1, ASTL, ASTN2, ATAD2, ATAD3C, ATAT1, ATCAY, ATF2, ATF4, ATF5, ATF6B, ATG16L2, ATG4B, ATG4C, ATG9A, ATG9B, ATL1, ATL2, ATN1, ATOH8, ATOSB, ATOX1, ATP10A, ATP10B,
ATP13A1, ATP13A2, ATP13A4, ATP1A2, ATP1A3, ATP1B2, ATP2A1, ATP2A2, ATP2A3, ATP2B2, ATP2C2, ATP4A, ATP4B, ATP5F1A, ATP5IF1, ATP5MC1, ATP5MK, ATP5PD, ATP5PF, ATP6AP1, ATP6V0B, ATP6V0C, ATP6V0D1, ATP6V0E1, ATP6V1B1,
ATP7B, ATP8A2, ATP8B2, ATP8B3, ATP8B4, ATP9A, ATP9B, ATXN2, ATXN2L, ATXN7L1, ATXN7L2, ATXN7L3, AURKB, AURKC, AUTS2, AVIL, AVPR1B, AVPR2, AWAT2, AXDND1, AXIN2, AXL, AZGP1, AZIN2, B3GALNT1,
B3GALT5, B3GNT3, B3GNT7, B3GNT8, B4GALNT1, B4GALNT2, B4GALNT3, B4GALT1, B4GALT2, B4GALT3, BABAM1, BACE1, BACE2, BAG1, BAG2, BAG6, BAHD1, BAIAP2, BAIAP3, BANF2, BANP, BAP1, BASP1, BATF, BATF2,
BAZ1B, BAZ2B, BBC3, BBIP1, BBOF1, BBS1, BBS10, BCAM, BCAR1, BCAS4, BCAT1, BCAT2, BCKDHA, BCKDK, BCL11A, BCL2L11, BCL2L12, BCL3, BCL7B, BCL7C, BCORL1, BCR, BCS1L, BDH1, BDNF,
BEAN1, BECN1, BEGAIN, BEST2, BFAR, BFSP1, BGLAP, BGN, BHLHA15, BHLHA9, BHLHE41, BICDL1, BICRAL, BIN3, BIVM, BLCAP, BLK, BLM, BLMH, BLOC1S2, BLTP2, BLTP3B, BLVRB, BMERB1, BMF,
BMI1, BMP1, BMP3, BMP4, BMP7, BNIPL, BOC, BOD1, BOD1L1, BOD1L2, BOLA3, BOP1, BPGM, BPHL, BPIFB2, BPTF, BRCA2, BRD1, BRD2, BRD3, BRD3OS, BRD4, BRD8, BRD9, BRF1,
BRI3, BRICD5, BRINP3, BRIP1, BRME1, BRMS1, BRPF1, BRPF3, BRSK1, BRSK2, BRWD1, BSDC1, BTBD16, BTBD19, BTBD2, BTN2A2, BTNL9, BTRC, BUB1B, BUB3, BUD23, BUD31, BZW1, C10orf105, C10orf67,
C10orf90, C12orf57, C12orf60, C13orf46, C14orf119, C14orf180, C15orf40, C15orf62, C16orf54, C16orf89, C17orf107, C17orf113, C17orf58, C17orf75, C18orf54, C18orf63, C19orf18, C19orf33, C19orf47, C19orf48P, C19orf53, C19orf81, C19orf84, C19orf85, C1orf159,
C1orf167, C1orf21, C1orf210, C1orf226, C1orf50, C1orf94, C1QL2, C1QL4, C1QTNF1, C1QTNF12, C1QTNF2, C1QTNF4, C1QTNF5, C1QTNF6, C1QTNF9, C1RL, C2, C20orf144, C20orf204, C21orf58, C22orf46P, C2CD2, C2CD2L, C2CD3, C2orf15,
C2orf72, C2orf76, C2orf81, C2orf92, C3, C3orf62, C3orf70, C3orf86P, C4orf46, C5orf47, C5orf63, C6, C6orf163, C6orf47, C7orf33, C8G, C8orf33, C8orf74, C9orf152, C9orf57, CA11, CA13, CA4, CA5A, CA5B,
CA9, CABIN1, CABLES1, CABP1, CABP4, CABP5, CABP7, CACNA1A, CACNA1D, CACNA1E, CACNA1F, CACNA1G, CACNA2D4, CACNB1, CACNB3, CACNG5, CACTIN, CACUL1, CACYBP, CAD, CADM2, CADM4, CALB1, CALB2, CALCOCO1,
CALCOCO2, CALD1, CALHM1, CALML4, CALN1, CALY, CAMK1, CAMK2B, CAMK2G, CAMKK1, CAMKK2, CAMLG, CAMSAP3, CAMTA2, CANT1, CAPG, CAPN1, CAPN12, CAPN13, CAPN3, CAPN5, CAPN6, CAPN8, CAPNS1, CAPRIN1,
CAPZA1, CAPZB, CARD10, CARD11, CARD14, CARD9, CARM1, CARMIL2, CARMIL3, CARNMT1, CARTPT, CASC3, CASKIN2, CASP10, CASP14, CASP7, CASP9, CASQ1, CASTOR3P, CASZ1, CATIP, CATSPER1, CATSPER4, CATSPERE, CATSPERG,
CATSPERZ, CAV1, CAV3, CAVIN2, CBARP, CBFA2T3, CBLB, CBLN3, CBX1, CBX4, CBX5, CBX7, CBX8, CC2D1A, CC2D1B, CC2D2B, CCAR2, CCBE1, CCDC102B, CCDC12, CCDC120, CCDC121, CCDC122, CCDC124, CCDC136,
CCDC137, CCDC140, CCDC142, CCDC148, CCDC154, CCDC159, CCDC163, CCDC17, CCDC180, CCDC181, CCDC183, CCDC184, CCDC187, CCDC190, CCDC194, CCDC200, CCDC24, CCDC27, CCDC32, CCDC33, CCDC51, CCDC57, CCDC61, CCDC63, CCDC69,
CCDC78, CCDC80, CCDC82, CCDC87, CCDC88A, CCDC88B, CCDC9, CCDC91, CCDC9B, CCER2, CCHCR1, CCIN, CCK, CCKBR, CCL1, CCL14, CCL16, CCL17, CCL19, CCL22, CCL24, CCL3, CCL3L1, CCN1, CCN3,
CCN5, CCNC, CCND1, CCND2, CCND3, CCNDBP1, CCNE1, CCNF, CCNJL, CCNL1, CCNP, CCNT1, CCNY, CCR1, CCR10, CCR9, CCSER1, CCT8, CD101, CD151, CD164L2, CD177, CD19, CD1C, CD22,
CD247, CD248, CD276, CD300LD, CD300LF, CD33, CD37, CD3D, CD4, CD44, CD58, CD59, CD6, CD63, CD68, CD72, CD79B, CD81, CD82, CD86, CD9, CD96, CDADC1, CDAN1, CDC123,
CDC20, CDC23, CDC25B, CDC25C, CDC37, CDC42BPB, CDC42BPG, CDC42EP3, CDC42EP4, CDC42SE2, CDC45, CDCA3, CDH1, CDH11, CDH15, CDH22, CDH24, CDH3, CDH5, CDH8, CDHR1, CDHR2, CDHR5, CDIP1, CDIPT,
CDK10, CDK12, CDK16, CDK18, CDK19, CDK3, CDK5, CDK5R1, CDK5RAP3, CDK7, CDK9, CDKL2, CDKN1A, CDKN1C, CDKN3, CDNF, CDRT4, CDT1, CDV3, CDX1, CDX2, CEACAM1, CEACAM16, CEACAM5, CEACAM7,
CEACAM8, CECR2, CEL, CELA1, CELA3A, CELA3B, CELF2, CELF3, CELF4, CELF5, CELF6, CELSR2, CELSR3, CEMIP, CEND1, CENPM, CENPP, CENPT, CEP104, CEP128, CEP131, CEP164, CEP192, CEP250, CEP290,
CEP43, CEP70, CEP89, CERCAM, CERK, CERKL, CERS2, CERS4, CERS5, CERT1, CES1, CES2, CES3, CES4A, CFAP100, CFAP119, CFAP144, CFAP276, CFAP46, CFAP65, CFAP69, CFAP73, CFAP74, CFAP99, CFB,
CFH, CFLAR, CFP, CFTR, CGGBP1, CGN, CGREF1, CHADL, CHAF1A, CHAMP1, CHAT, CHCT1, CHD3, CHD4, CHD5, CHD6, CHD7, CHD8, CHEK2, CHERP, CHFR, CHGA, CHI3L1, CHI3L2, CHKA,
CHKB, CHKB-CPT1B, CHMP1A, CHMP2A, CHMP3, CHMP5, CHN2, CHODL, CHPT1, CHRD, CHRDL2, CHRM1, CHRNA1, CHRNA10, CHRNA4, CHRNA7, CHRNA9, CHRNB1, CHRNB2, CHRNB4, CHRND, CHST2, CHST8, CHTF18, CHTOP,
CIAO3, CIART, CIB2, CIBAR2, CIC, CIDEB, CIITA, CILP, CILP2, CIMAP1B, CIMAP3, CIMIP1, CIMIP2C, CIMIP5, CINP, CIPC, CIRBP, CISH, CIZ1, CKAP4, CKM, CKS1B, CLASP1, CLASRP, CLCF1,
CLCN1, CLCN2, CLCN3, CLCN6, CLCN7, CLCNKB, CLDN10, CLDN11, CLDN14, CLDN15, CLDN19, CLDN25, CLDN34, CLDN4, CLDN5, CLDN6, CLDN7, CLDND2, CLEC11A, CLEC16A, CLEC2L, CLEC4G, CLIC1, CLIC3, CLIC4,
CLIC5, CLIP2, CLIP3, CLK2, CLK3, CLMN, CLMP, CLN3, CLN5, CLN6, CLN8, CLNS1A, CLPTM1, CLPTM1L, CLSPN, CLSTN2, CLSTN3, CLU, CLUH, CLVS1, CMC1, CMIP, CMPK2, CMTM2, CMTM5,
CMTR1, CNDP2, CNGA2, CNGA4, CNGB1, CNIH3, CNKSR1, CNMD, CNN1, CNN2, CNNM3, CNOT12, CNOT3, CNOT4, CNOT7, CNP, CNPY2, CNTD1, CNTN2, CNTN5, CNTNAP1, CNTNAP2, CNTNAP4, CNTROB, COASY,
COG2, COG4, COG8, COL10A1, COL11A2, COL12A1, COL16A1, COL17A1, COL18A1, COL1A1, COL1A2, COL20A1, COL22A1, COL27A1, COL2A1, COL4A1, COL4A2, COL4A3, COL4A4, COL5A1, COL5A3, COL6A1, COL7A1, COL8A1, COL9A1,
COL9A2, COL9A3, COLGALT1, COMMD4, COMMD7, COMP, COMT, COPE, COPG1, COPS5, COPS6, COPS7A, COPS9, COPZ1, COPZ2, COQ10A, COQ4, COQ8A, COQ8B, CORO1A, CORO1B, CORO6, CORO7, CORO7-PAM16, COTL1,
COX17, COX20, COX6B2, COX7A2L, COX8C, COXFA4L2, CPA1, CPAMD8, CPEB4, CPLANE1, CPLX1, CPN2, CPNE1, CPNE2, CPNE6, CPNE7, CPNE8, CPQ, CPSF1, CPSF4, CPT1A, CPT1B, CPT1C, CPT2, CPTP,
CPVL, CPZ, CRABP2, CRACD, CRACR2B, CRAT, CRB2, CREB3, CREB3L3, CREB3L4, CREBBP, CREBZF, CRELD1, CREM, CRH, CRHR1, CRHR2, CRIPAK, CRISPLD1, CRISPLD2, CRLF1, CRMP1, CRNKL1, CROCC, CROT,
CRTC1, CRTC2, CRTC3, CRX, CRY2, CRYAB, CRYBA2, CRYBA4, CRYBB1, CRYBB3, CRYBG1, CRYBG2, CRYGN, CRYM, CS, CSAD, CSF1R, CSF2RA, CSF3R, CSGALNACT1, CSH2, CSHL1, CSK, CSMD2, CSNK1D,
CSNK1E, CSNK1G1, CSNK1G2, CSNK2A2, CSPP1, CSRNP1, CSRP1, CST1, CST2, CST3, CST4, CST5, CST9, CTBP1, CTBP2, CTDNEP1, CTDP1, CTDSP1, CTDSPL, CTDSPL2, CTF1, CTH, CTIF, CTNNA1, CTNNB1,
CTNNBIP1, CTNND1, CTRB2, CTRC, CTRL, CTSC, CTSE, CTSH, CTSW, CTTN, CTTNBP2NL, CTU1, CTU2, CUEDC1, CUEDC2, CUL3, CUL9, CUTA, CUX2, CUZD1, CX3CL1, CX3CR1, CXCL5, CXCR1, CXXC1,
CXXC4, CXXC5, CYB561, CYB561D2, CYB5A, CYB5B, CYB5R1, CYB5R2, CYB5R3, CYBC1, CYC1, CYFIP1, CYGB, CYP11A1, CYP11B1, CYP1A1, CYP24A1, CYP26A1, CYP27A1, CYP27B1, CYP2A6, CYP2A7, CYP2B6, CYP2D7, CYP2E1,
CYP2F1, CYP2S1, CYP46A1, CYP4B1, CYP4F11, CYP4F12, CYP4F3, CYP4F8, CYP4X1, CYP8B1, CYRIB, CYSTM1, CYTH1, CYTH2, CYTH3, CYTL1, D2HGDH, DAAM2, DAB1, DAB2IP, DAD1, DAG1, DAGLB, DAO, DAP3,
DAPK1, DAPK3, DARS2, DAXX, DBH, DBI, DBN1, DBNDD1, DBNL, DBT, DCAF12, DCAF12L1, DCAF15, DCAF6, DCAF7, DCAF8, DCDC2C, DCHS1, DCLRE1B, DCP1A, DCPH1, DCST1, DCST2, DCSTAMP, DCTD,
DCTN1, DCTN3, DCTPP1, DCUN1D3, DCUN1D4, DCXR, DDA1, DDAH1, DDB1, DDIAS, DDR1, DDRGK1, DDX11, DDX25, DDX27, DDX39A, DDX41, DDX43, DDX49, DDX5, DDX51, DDX55, DDX60L, DEAF1, DEDD,
DEF6, DEFB118, DEFB127, DEGS2, DELE1, DENND1A, DENND1C, DENND2A, DENND2B, DENND2D, DENND3, DENND4B, DENND5B, DENND6B, DEPDC5, DERL3, DES, DET1, DGAT1, DGAT2, DGCR2, DGCR8, DGKA, DGKB, DGKD,
DGKQ, DGKZ, DGLUCY, DHCR24, DHCR7, DHDDS, DHFR, DHPS, DHRS1, DHRS11, DHRS12, DHRS13, DHRS2, DHRS3, DHRS4L2, DHRSX, DHX16, DHX34, DHX36, DHX37, DHX38, DHX58, DIABLO, DIP2A, DIP2C,
DIPK2A, DIRAS3, DIS3L2, DISC1, DIXDC1, DKFZp313A047, DKK1, DKK2, DKK3, DKKL1, DLEU1, DLG2, DLG3, DLG4, DLG5, DLGAP1, DLGAP4, DLK1, DLK2, DLL3, DLL4, DLX3, DLX4, DMAC2, DMAP1,
DMBT1, DMC1, DMKN, DMPK, DMRT2, DMRTA2, DMRTC2, DMTN, DNAAF1, DNAAF10, DNAAF11, DNAAF19, DNAAF3, DNAAF5, DNAH10, DNAH10OS, DNAH14, DNAH17, DNAH2, DNAH3, DNAH9, DNAI1, DNAI2, DNAJA1, DNAJA3,
DNAJA4, DNAJB11, DNAJB13, DNAJB2, DNAJB4, DNAJB5, DNAJB6, DNAJB8, DNAJC18, DNAJC19, DNAJC22, DNAJC4, DNAJC6, DNAL1, DNASE1, DNASE2, DNHD1, DNM1, DNM2, DNMT1, DNMT3A, DNMT3B, DNMT3L, DNPEP, DNPH1,
DNTTIP1, DOC2A, DOC2B, DOCK1, DOCK6, DOCK9, DOK2, DOK4, DOK7, DOP1B, DOT1L, DPAGT1, DPEP1, DPF1, DPF2, DPF3, DPH5, DPM2, DPP3, DPP4, DPP6, DPP7, DPP9, DPYSL2, DPYSL3,
DQX1, DRC11, DRC11L, DRC3, DRC4, DRC5, DRC9, DRD2, DRG2, DROSHA, DSC1, DSE, DTD1, DTL, DTNB, DTX3, DTX4, DUOX1, DUOX2, DUOXA2, DUS1L, DUS3L, DUSP29, DUSP4, DUSP8,
DUSP9, DVL1, DVL2, DVL3, DYDC1, DYNC1H1, DYNC1I2, DYNC1LI1, DYNC1LI2, DYNC2I1, DYNLL2, DYNLRB1, DYRK1B, DYRK3, DYSF, DZANK1, DZIP1L, E2F3, E2F4, E2F8, E4F1, EBAG9, EBF1, EBF4, EBNA1BP2,
ECE1, ECE2, ECEL1, ECH1, ECHDC2, ECI2, ECM1, EDA2R, EDC3, EDC4, EDDM13, EDNRB, EDRF1, EED, EEF1A2, EEF1AKMT3, EEF1AKMT4, EEF1AKMT4-ECE2, EEF1D, EEF2, EEFSEC, EEIG1, EEPD1, EFCAB10, EFCAB11,
EFCAB6, EFCAB7, EFEMP2, EFHC1, EFHD2, EFL1, EFNA1, EFNA5, EFNB3, EFR3B, EFTUD2, EGFL8, EGLN1, EGLN2, EHBP1L1, EHD1, EHD2, EHMT1, EHMT2, EIF1B, EIF2A, EIF2AK4, EIF2B5, EIF3B, EIF3D,
EIF3G, EIF3L, EIF4A1, EIF4A2, EIF4A3, EIF4E1B, EIF4E3, EIF4EBP2, EIF4G1, EIF5A, EIPR1, ELAC2, ELAPOR1, ELAVL3, ELAVL4, ELF3, ELF4, ELFN2, ELK3, ELL3, ELMO2, ELMOD3, ELN, ELOC, ELOF1,
ELOVL1, ELP1, ELP5, EMB, EMC8, EMC9, EME2, EMG1, EMID1, EMILIN1, EMILIN3, EML1, EML2, EML3, EML6, EMP3, EMX1, EN1, ENG, ENGASE, ENHO, ENO1, ENO2, ENO3, ENPEP,
ENPP2, ENSA, ENTPD6, ENTPD7, ENTR1, ENTREP2, ENTREP3, EOLA1, EP300, EP400, EP400P1, EPAS1, EPB41, EPB41L1, EPB41L3, EPB42, EPHA1, EPHA10, EPHA2, EPHB1, EPHB2, EPHB4, EPHB6, EPM2AIP1, EPN1,
EPN2, EPN3, EPOR, EPPK1, EPS15L1, EPS8, EPS8L1, EPS8L2, EPS8L3, ERAP1, ERBB2, ERBB3, ERBB4, ERC2, ERCC1, ERCC2, ERCC6, ERF, ERFL, ERGIC3, ERI2, ERI3, ERICH1, ERICH5, ERLIN2,
ERMARD, ERN1, ERN2, ERP29, ERRFI1, ERV3-1, ERVK3-1, ERVW-1, ESAM, ESCO1, ESF1, ESPN, ESPNL, ESR1, ESRP2, ESRRA, ESRRB, ESRRG, ESYT1, ESYT3, ETFB, ETFDH, ETNK2, ETS1, ETV1,
ETV5, ETV6, EVC, EVI5L, EVL, EVPL, EVX1, EXD2, EXO5, EXOC1L, EXOC2, EXOC3, EXOC3L1, EXOC7, EXOC8, EXOG, EXOSC10, EXOSC4, EXOSC5, EXPH5, EXT1, EXTL1, EXTL2, EXTL3, EYA2,
EYA3, EZH2, F11R, F2, F2RL1, F7, FAAP100, FABP3, FADS1, FADS2, FADS3, FADS6, FAF2, FAIM2, FAM107B, FAM110A, FAM117A, FAM120AOS, FAM124A, FAM131A, FAM131B, FAM133A, FAM13A, FAM13C, FAM151A,
FAM163B, FAM167A, FAM174B, FAM178B, FAM184B, FAM187A, FAM187B, FAM193B, FAM209A, FAM20A, FAM20C, FAM216A, FAM219B, FAM220A, FAM221B, FAM227B, FAM228B, FAM229A, FAM234B, FAM237B, FAM3D, FAM50A, FAM53C, FAM81A, FAM86C1P,
FAM89A, FAM89B, FAM8A1, FAM90A1, FAM9A, FANCA, FANCC, FANCG, FAP, FARP1, FASN, FASTK, FAXC, FBF1, FBLIM1, FBLN1, FBLN2, FBLN5, FBN1, FBN3, FBP1, FBRS, FBRSL1, FBXL15, FBXL18,
FBXL19, FBXL22, FBXL5, FBXL6, FBXL7, FBXL9P, FBXO10, FBXO17, FBXO24, FBXO27, FBXO28, FBXO32, FBXO38, FBXO39, FBXO41, FBXO44, FBXO45, FBXO9, FBXW11, FBXW5, FCGR2A, FCGRT, FCHO1, FCHSD2, FCMR,
FCN3, FCRL1, FCRL2, FDFT1, FDPS, FDXR, FERMT3, FES, FEV, FEZF2, FFAR1, FFAR2, FGD2, FGD3, FGF1, FGF11, FGF21, FGF22, FGF23, FGF3, FGF5, FGF6, FGFR1, FGFR2, FGFR3,
FGFR4, FGGY, FGR, FHAD1, FHIP1B, FHIP2B, FHL1, FHL3, FHOD1, FHOD3, FIBCD1, FIBP, FIGN, FIGNL1, FIMP1, FITM1, FITM2, FIZ1, FKBP10, FKBP11, FKBP1B, FKBP4, FKBP8, FKRP, FLACC1,
FLAD1, FLCN, FLII, FLNA, FLNB, FLNC, FLOT1, FLRT1, FLT3LG, FLT4, FLVCR2, FLYWCH1, FLYWCH2, FMC1, FMNL1, FMNL3, FMO2, FN3KRP, FNBP4, FNDC5, FNTB, FOCAD, FOLR1, FOLR3, FOXA2,
FOXA3, FOXH1, FOXJ1, FOXN3, FOXN4, FOXO1, FOXO3, FOXO4, FOXP1, FOXP3, FOXP4, FOXRED1, FPGS, FPR1, FPR2, FRA10AC1, FRAS1, FRAT1, FRMD1, FRMD4A, FRMPD2, FRMPD3, FRS3, FSAF1, FSCN1,
FSCN2, FSCN3, FSD1, FSIP2, FST, FSTL1, FSTL3, FSTL4, FSTL5, FTCD, FTHL17, FTO, FTSJ1, FTSJ3, FUBP1, FUBP3, FURIN, FUS, FUT1, FUT3, FUT6, FUZ, FXR1, FXYD2, FXYD3,
FXYD4, FXYD5, FYN, FYTTD1, FZD4, FZD6, FZR1, G2E3, G3BP2, G6PC2, G6PD, GAB4, GABARAP, GABARAPL2, GABBR1, GABBR2, GABPB1, GABRA4, GABRB1, GABRB2, GABRB3, GABRG3, GABRP, GABRR2, GAD1,
GAK, GALK1, GALNS, GALNT10, GALNT11, GALNT12, GALNT13, GALNT15, GALNT17, GALNT3, GALNT6, GALNT7, GALNT9, GALP, GALT, GAN, GAPDHS, GAREM2, GARIN1A, GARIN5A, GARIN6, GARNL3, GAS2L1, GAS6, GAS7,
GAST, GATA2, GATA3, GATA6, GATAD2B, GBA1, GBA2, GBX1, GCAT, GCC1, GCC2, GCDH, GCFC2, GCHFR, GCK, GCKR, GCNA, GCSAML, GDAP1, GDAP2, GDF10, GDF15, GDF2, GDF6, GDI2,
GDNF, GDPD2, GDPD5, GEMIN6, GET1, GET4, GFAP, GFI1, GFI1B, GFOD2, GFPT2, GFRA4, GFY, GGA1, GGA3, GGT2P, GGT7, GH2, GHDC, GHRL, GHSR, GID4, GIGYF1, GIGYF2, GIMAP4,
GIMAP5, GIN1, GINM1, GINS2, GIPC1, GIPC2, GIPR, GIT1, GIT2, GJA4, GJB1, GJC1, GJD3, GLB1, GLB1L, GLB1L3, GLI1, GLI2, GLI3, GLI4, GLIS1, GLMP, GLP2R, GLRA1, GLS2,
GLT8D1, GLUL, GLYR1, GM2A, GMCL1, GMFG, GMIP, GML, GMNN, GMPPA, GNA11, GNAI2, GNAL, GNAO1, GNAQ, GNAT1, GNB1, GNB5, GNG7, GNG8, GNGT2, GNL1, GNL2, GNMT, GNS,
GOLGA2, GOLT1A, GON4L, GOPC, GORASP1, GOSR1, GOT1, GOT1L1, GP1BB, GP5, GPAA1, GPANK1, GPAT4, GPATCH3, GPBP1, GPC1, GPC2, GPHA2, GPI, GPIHBP1, GPN1, GPN3, GPNMB, GPR108, GPR132,
GPR146, GPR155, GPR162, GPR17, GPR20, GPR26, GPR3, GPR35, GPR63, GPR68, GPR78, GPRASP1, GPRC5B, GPRC5C, GPRIN2, GPS1, GPSM1, GPSM3, GPT2, GPX3, GRAMD1A, GRAMD1B, GRAMD2A, GRAMD4, GRAP2,
GRB10, GRB2, GRB7, GRHL3, GRHPR, GRIA1, GRIA3, GRIK3, GRIK4, GRIK5, GRIN1, GRIN2A, GRIN2B, GRIN2C, GRIN3B, GRINA, GRIP2, GRIPAP1, GRK2, GRK4, GRK5, GRM3, GRM4, GRM6, GRM7,
GRM8, GRN, GSAP, GSDMA, GSDMB, GSDMD, GSDME, GSG1L, GSK3A, GSN, GSTM2, GSTM4, GSTM5, GSTO2, GTF2E1, GTF2F1, GTF2F2, GTF2IRD1, GTF3A, GTF3C1, GTPBP1, GTPBP2, GTPBP3, GTPBP4, GTPBP8,
GTSF1, GTSF1L, GUCA1A, GUCY2D, GUK1, GUSB, GVQW3, GZF1, GZMM, H1-8, H2AC1, H2AC11, H2BC1, H2BC3, H3-4, H3C1, H4C1, H6PD, HABP2, HACL2, HADH, HAGH, HAGHL, HAMP, HAP1,
HAPLN1, HAPLN2, HAPLN4, HARS2, HAS1, HAS3, HAT1, HAUS1, HAUS5, HAUS8, HAX1, HBB, HBE1, HBEGF, HBP1, HBS1L, HCAR1, HCFC1, HCN3, HCRT, HCRTR1, HDAC1, HDAC10, HDAC11, HDAC2,
HDAC3, HDAC5, HDAC6, HDAC7, HDC, HDGF, HDGFL2, HDHD3, HDHD5, HDLBP, HEATR4, HEBP1, HECW1, HEG1, HELLS, HELT, HEPACAM2, HERC1, HERC2, HES7, HEXD, HEY2, HGS, HGSNAT, HHATL,
HHIPL1, HHIPL2, HIBCH, HIC1, HID1, HIF1A, HIF1AN, HIF3A, HIGD2A, HINFP, HIPK2, HIPK4, HIRA, HJURP, HK3, HKDC1, HLA-DMA, HLA-DMB, HLA-DOA, HLA-DPA1, HLA-F, HLF, HM13, HMBOX1, HMBS,
HMCN2, HMG20A, HMG20B, HMGB2, HMOX2, HNF1A, HNF1B, HNRNPA1, HNRNPD, HNRNPDL, HNRNPH1, HNRNPL, HNRNPM, HNRNPUL1, HOGA1, HOMER2, HOMER3, HOOK2, HOXA2, HOXA5, HOXA9, HOXB1, HOXB3, HOXB6, HOXB7,
HOXB9, HOXC4, HOXC6, HOXC9, HOXD13, HPCA, HPCAL1, HPDL, HPN, HPS1, HPSE, HPX, HR, HRC, HRH1, HRH2, HRH3, HRK, HS2ST1, HS3ST2, HS3ST3A1, HS3ST3B1, HS3ST4, HSBP1, HSCB,
HSD17B12, HSD17B14, HSD17B3, HSD3B7, HSDL1, HSF1, HSF4, HSH2D, HSPA1A, HSPA1B, HSPA4, HSPA8, HSPB2-C11orf52, HSPBP1, HSPG2, HTATIP2, HTD2, HTR1A, HTR1B, HTR1D, HTR1E, HTR2A, HTR3A, HYI, HYLS1,
HYOU1, HYPK, IARS1, IBA57, IBTK, ICAM1, ICAM5, IDH3G, IDO1, IER2, IER3, IFFO1, IFI27, IFITM10, IFITM2, IFITM5, IFNAR1, IFNAR2, IFRD2, IFT122, IFT172, IFT25, IFT27, IFT38, IFT88,
IGBP1, IGDCC3, IGDCC4, IGF1R, IGF2BP1, IGF2R, IGFBP1, IGFBP2, IGFBP5, IGFBP6, IGFL1, IGHD3-10, IGHD3-3, IGHD3-9, IGHD6-13, IGHD6-19, IGHG1, IGHJ3, IGHJ4, IGHJ5, IGHJ6, IGHV5-51, IGLC7, IGLJ1, IGLJ6,
IGLL5, IGLV1-36, IGLV10-54, IGLV2-18, IGLV3-1, IGLV3-12, IGLV3-21, IGLV3-22, IGLV3-25, IGLV3-27, IGLV4-3, IGLV4-69, IGLV5-52, IGLV7-46, IGSF1, IGSF22, IGSF8, IGSF9B, IHH, IK, IKBKB, IL10, IL11, IL11RA, IL12A,
IL12B, IL12RB1, IL15, IL15RA, IL16, IL17B, IL17C, IL17RC, IL17RE, IL18BP, IL19, IL1B, IL21R, IL23A, IL27, IL27RA, IL2RB, IL2RG, IL32, IL36A, IL4I1, IL4R, IL6, IL6ST, IL7,
ILF2, ILF3, ILK, IMP4, IMPDH1, INAFM1, INAVA, INCENP, INF2, INHA, INHBC, INKA1, INKA2, INMT, INO80E, INPP4A, INPP4B, INPP5A, INPP5B, INPP5D, INPP5J, INPP5K, INPPL1, INSL6, INSR,
INSYN2A, INTS1, INTS11, INTS15, INTS6L, INTS9, IP6K2, IP6K3, IPO13, IPO4, IPO8, IPO9, IQANK1, IQCE, IQCF5, IQGAP1, IQGAP3, IQSEC1, IQUB, IRAG1, IRAK1BP1, IREB2, IRF3, IRF5, IRF7,
IRF8, IRF9, IRGQ, IRX2, IRX2-DT, ISG20, ISG20L2, ISLR2, ISM2, ISOC2, IST1, ISX, ITFG2, ITGA10, ITGA2B, ITGA3, ITGA4, ITGA5, ITGA7, ITGA9, ITGAD, ITGAE, ITGAM, ITGAV, ITGAX,
ITGB1BP1, ITGB2, ITGB3BP, ITGB4, ITGB5, ITGB7, ITIH1, ITIH3, ITIH4, ITK, ITM2C, ITPA, ITPK1, ITPR1, ITSN1, IVD, IVNS1ABP, IWS1, IZUMO1, IZUMO1R, IZUMO4, JAG1, JAK3, JAKMIP1, JARID2,
JDP2, JMJD4, JMJD7, JOSD2, JPH2, JPH4, JSRP1, JUNB, JUP, KALRN, KANK1, KANK2, KANSL2, KANSL3, KARS1, KASH5, KAT2A, KAT5, KATNB1, KATNIP, KAZALD1, KAZN, KBTBD3, KBTBD8, KCNA1,
KCNA2, KCNA4, KCNAB1, KCNAB2, KCNAB3, KCNB1, KCNC1, KCNC2, KCNC3, KCNC4, KCND1, KCND2, KCND3, KCNF1, KCNG1, KCNH2, KCNH5, KCNH7, KCNIP1, KCNIP2, KCNJ11, KCNJ12, KCNJ14, KCNJ15, KCNJ3,
KCNJ5, KCNJ5-AS1, KCNK1, KCNK12, KCNK15, KCNK16, KCNK3, KCNK7, KCNMA1, KCNN1, KCNN2, KCNN3, KCNN4, KCNQ1, KCNQ2, KCNQ4, KCNS2, KCNS3, KCNT1, KCP, KCTD1, KCTD10, KCTD15, KCTD17, KCTD19,
KCTD2, KCTD21, KDELR3, KDM1B, KDM2B, KDM5C, KDM6B, KDM8, KHDC3L, KHDC4, KHDRBS3, KHK, KHNYN, KHSRP, KIAA0319L, KIAA0513, KIAA0930, KIAA1210, KIAA1217, KIAA1328, KIAA1549, KIAA1614, KIAA1671, KIAA1755, KIAA2012,
KIF12, KIF17, KIF18B, KIF19, KIF1A, KIF1B, KIF1C, KIF20A, KIF21B, KIF25, KIF2B, KIF2C, KIF3C, KIF7, KIFBP, KIFC1, KIFC3, KIN, KIRREL2, KIRREL3, KISS1R, KLC1, KLC3, KLC4, KLF10,
KLF13, KLF15, KLF6, KLF7, KLHDC3, KLHDC4, KLHDC7A, KLHDC7B, KLHDC8A, KLHL12, KLHL20, KLHL22, KLHL25, KLHL26, KLHL28, KLHL29, KLHL6, KLK1, KLK10, KLK11, KLK12, KLK15, KLK5, KLK6, KLK8,
KMT2B, KMT2D, KMT2E, KMT5C, KNDC1, KPNA2, KPNA6, KPTN, KRABD1, KRABD3, KRABD5, KRT13, KRT15, KRT16, KRT17, KRT18, KRT19, KRT35, KRT4, KRT6B, KRT7, KRT75, KRT77, KRT79, KRT8,
KRT82, KRT83, KRT86, KRTAP10-1, KRTAP10-10, KRTAP10-11, KRTAP10-4, KRTAP10-5, KRTAP10-6, KRTAP10-9, KRTAP12-3, KRTAP13-3, KRTAP16-1, KRTAP19-3, KRTAP3-1, KRTAP5-1, KRTAP5-6, KRTAP8-1, KRTAP9-8, KRTCAP2, KSR1, KSR2, KYAT3, L3MBTL1, L3MBTL4,
LACTBL1, LAD1, LAG3, LAIR2, LAMA3, LAMA5, LAMB2, LAMB3, LAMC2, LAMC3, LAMTOR4, LAPTM5, LARGE1, LARP1, LARP4, LAT, LAT2, LAX1, LBH, LBHD1, LBX2, LCAT, LCE3A, LCK, LCN10,
LCN12, LCN15, LCN2, LCN9, LCNL1, LDAF1, LDB1, LDB2, LDB3, LDHA, LDHB, LDLR, LDLRAD2, LDLRAD4, LDLRAP1, LEF1, LELP1, LEMD2, LEPR, LEPROT, LETM1, LETM2, LETMD1, LFNG, LGALS13,
LGALS3BP, LGALS4, LGALS9, LGMN, LGR6, LHB, LHFPL2, LHFPL4, LHFPL7, LHPP, LHX1, LHX5, LHX6, LHX9, LIG1, LILRA1, LILRA2, LILRB1, LILRB3, LILRB4, LIM2, LIMCH1, LIMD1, LIME1, LIMS1,
LIMS2, LIN28A, LIN37, LIN52, LINC02693, LINC02961, LINC03042, LINGO1, LIPE, LLGL2, LMAN1L, LMAN2, LMAN2L, LMBR1, LMBR1L, LMF1, LMF2, LMNA, LMNB2, LMNTD1, LMNTD2, LMO1, LMO3, LMO4, LMTK1,
LMTK2, LMTK3, LOC101059915, LOC102723971, LOC114841037, LOC400499, LONP1, LONP2, LONRF3, LOX, LOXHD1, LOXL1, LOXL3, LPAR1, LPAR5, LPCAT4, LPIN1, LPO, LPP, LRCH1, LRCH2, LRCH4, LRCOL1, LRIG1, LRP1,
LRP5, LRP5L, LRP8, LRRC14, LRRC20, LRRC23, LRRC27, LRRC3, LRRC31, LRRC32, LRRC36, LRRC37A3, LRRC3B, LRRC4, LRRC41, LRRC45, LRRC47, LRRC4B, LRRC4C, LRRC55, LRRC57, LRRC71, LRRC73, LRRC75B, LRRC8A,
LRRC8D, LRRC8E, LRRD1, LRRFIP1, LRRFIP2, LRRN1, LRRN2, LRRN4, LRSAM1, LRTM2, LRTOMT, LRWD1, LSG1, LSP1, LTA, LTA4H, LTAP1, LTB4R, LTB4R2, LTBP1, LTBP2, LTBP3, LTBP4, LTBR, LTC4S,
LTF, LUC7L2, LUC7L3, LY6D, LY6E, LY6G5C, LY6G6C, LYNX1, LYPD1, LYPD3, LYPD4, LYPD5, LYPLA2, LYRM1, LYSMD4, LYZL4, LYZL6, LZTR1, LZTS2, LZTS3, MACROD1, MACROH2A1, MAD1L1, MAD2L2, MADCAM1,
MADD, MAEA, MAF1, MAFF, MAFG, MAFK, MAG, MAGEA1, MAGEA11, MAGEB4, MAGEC3, MAGED1, MAGED2, MAGI2, MAML2, MAMLD1, MAMSTR, MAN1A1, MAN1C1, MAN2A2, MAN2B1, MAN2C1, MANEAL, MAOB, MAP1S,
MAP2K3, MAP3K10, MAP3K11, MAP3K12, MAP3K19, MAP3K20, MAP3K3, MAP3K4, MAP3K6, MAP3K7, MAP4, MAP4K1, MAP4K2, MAP4K4, MAP7, MAP7D1, MAPK10, MAPK12, MAPK13, MAPK15, MAPK3, MAPK8IP1, MAPK8IP2, MAPK8IP3, MAPKAP1,
MAPKAPK2, MAPKAPK3, MAPKBP1, MAPRE2, MAPRE3, MAPT, MARCHF10, MARCHF2, MARCHF4, MARCHF9, MARCKS, MARF1, MARK2, MARK3, MARK4, MARS1, MARVELD1, MARVELD3, MASP1, MASP2, MAST1, MAST2, MAST3, MASTL, MATCAP1,
MATN1, MATN2, MATN4, MAU2, MAVS, MAZ, MB, MBD1, MBD3, MBD6, MBOAT1, MBP, MBTPS1, MC1R, MC5R, MCAM, MCC, MCCC1, MCEE, MCEMP1, MCF2L, MCHR1, MCL1, MCM2, MCM5,
MCM7, MCMBP, MCOLN1, MCOLN2, MCRIP1, MCRIP2, MCRS1, MDC1, MDFI, MDGA1, MDH2, MDM2, MDP1, MEA1, MEAK7, MECP2, MED10, MED12, MED13L, MED14, MED15, MED24, MED25, MEF2C, MEGF11,
MEGF6, MEGF8, MEI1, MEIS1, MEIS2, MEIS3, MELK, MELTF, MEPCE, MESP2, MEST, METRNL, METTL1, METTL13, METTL21A, METTL25B, MEX3C, MFAP2, MFAP4, MFAP5, MFGE8, MFN2, MFNG, MFRP, MFSD11,
MFSD12, MFSD2A, MFSD2B, MGA, MGAT1, MGAT3, MGAT5, MGAT5B, MGLL, MGRN1, MIB2, MICAL1, MICAL2, MICAL3, MICALL1, MICALL2, MICOS10, MICOS10-NBL1, MICOS13, MICU2, MID2, MIDEAS, MIDN, MIEF1, MIF
